# TYW3

Organism: Homo sapiens
Source: Harmonizome dataset NURSA Protein-Protein Interactions
Set type: interacting protein
Association: protein-protein associations by co-occurrence of proteins in complexes recovered using IP-MS
Measurement: protein complex by immuno-precipitation followed by mass spectrometry

tRNA-yW synthesizing protein 3 homolog (S. cerevisiae). Wybutosine (yW) is a hypermodified guanosine at the 3-prime position adjacent to the anticodon of phenylalanine tRNA that stabilizes codon-anticodon interactions during decoding on the ribosome. TYW3 is the human homolog of a yeast gene essential for yW synthesis (Noma and Suzuki, 2006).[supplied by OMIM, Mar 2008] (NCBI Entrez Gene Database, 127253)

Genes (4):
CUTA, ARCN1, MOCOS, POLL

Link: http://www.ncbi.nlm.nih.gov/gene/127253
